Organism: Mus musculus
Source: Mouse Genome Informatics, Mammalian Phenotype annotations of single-gene genotypes
Further genes annotated only to more specific terms: 798

Genes whose perturbation gives this phenotype (45):
- Kank4 (KN motif and ankyrin repeat domains 4): Kank4<em1Jhhu>/Kank4<em1Jhhu> PMID:35477278
- Jup (junction plakoglobin): Jup<tm1Kem>/Jup<tm1Kem> PMID:8954745; Jup<tm1Ruiz>/Jup<tm1Ruiz> PMID:8858175
- Vegfa (vascular endothelial growth factor A): Vegfa<tm2Pec>/Vegfa<tm2Pec> PMID:11381259
- Btaf1 (B-TFIID TATA-box binding protein associated factor 1): Btaf1<m1Fme>/Btaf1<m1Fme> PMID:21419221
- Nos2 (nitric oxide synthase 2, inducible): Nos2<tm1Mrl>/Nos2<tm1Mrl> PMID:10919259
- Kitl (kit ligand): Kitl<Sl>/Kitl<Sl>
- l11Jus19: l11Jus19/l11Jus19 PMID:12955145
- Mib1 (MIB E3 ubiquitin protein ligase 1): Mib1<tm1Kong>/Mib1<tm1Kong> PMID:16000382
- Crx (cone-rod homeobox): Crx<Rip>/Crx<+> PMID:24382353
- Sox4 (SRY (sex determining region Y)-box 4): Sox4<tm1Cle>/Sox4<tm1Cle> PMID:8614465; Sox4<tm2Cle>/Sox4<tm2Cle> PMID:8614465
- Osr1 (odd-skipped related transcription factor 1): Osr1<tm1Jian>/Osr1<tm1Jian> PMID:16223478
- Ovol2 (ovo like zinc finger 2): Ovol2<tm1Sito>/Ovol2<tm1Sito> PMID:17573777
- Dact1 (dishevelled-binding antagonist of beta-catenin 1): Dact1<tm1.1Bnrc>/Dact1<tm1.1Bnrc> PMID:19701191
- Capn2 (calpain 2): Capn2<tm1Tcs>/Capn2<tm1Tcs> PMID:21791606
- Kcnh2 (potassium voltage-gated channel, subfamily H (eag-related), member 2): Kcnh2<tm1.1Hjd>/Kcnh2<tm1.1Hjd> PMID:18948620
- Flt1 (FMS-like tyrosine kinase 1): Flt1<tm1Jrt>/Flt1<+> PMID:20705734
- Fubp1 (far upstream element (FUSE) binding protein 1): Fubp1<tm1.1Dlev>/Fubp1<tm1.1Dlev> PMID:26774856
- Cckbr (cholecystokinin B receptor): Cckbr<tm1Tom>/Cckbr<tm1Tom> PMID:15355324
- Gys1 (glycogen synthase 1, muscle): Gys1<Gt(OST33395)Lex>/Gys1<Gt(OST33395)Lex> PMID:15282316
- Casp8 (caspase 8): Casp8<tm1Yuan>/Casp8<tm1Yuan> PMID:9729047; Casp8<tm1.1Yuan>/Casp8<tm1.1Yuan> PMID:9729047
- Ppargc1a (peroxisome proliferative activated receptor, gamma, coactivator 1 alpha): Ppargc1a<tm1Dpk>/Ppargc1a<tm1Dpk> PMID:18628400
- Enpp2 (ectonucleotide pyrophosphatase/phosphodiesterase 2): Enpp2<tm1.1Vart>/Enpp2<tm1.1Vart> PMID:20079728
- Tmem100 (transmembrane protein 100): Tmem100<tm1.1Ysai>/Tmem100<tm1.1Ysai> PMID:22783020
- Slc4a4 (solute carrier family 4 (anion exchanger), member 4): Slc4a4<tm1.1Slin>/Slc4a4<tm1.1Slin> PMID:21228764
- Tbx20 (T-box 20): Tbx20<tm1Akis>/Tbx20<tm1Akis> PMID:15901664
- Ttn (titin): Ttn<shru>/Ttn<shru> PMID:15136139
- Lepr (leptin receptor): Lepr<db>/Lepr<db> PMID:12540618
- Ptk2 (PTK2 protein tyrosine kinase 2): Ptk2<tm1Imeg>/Ptk2<tm1Imeg> PMID:7478517
- Nfatc1 (nuclear factor of activated T cells, cytoplasmic, calcineurin dependent 1): Nfatc1<tm1Glm>/Nfatc1<tm1Glm> PMID:15166096
- Mlycd (malonyl-CoA decarboxylase): Mlycd<tm1Jish>/Mlycd<tm1Jish> PMID:17030679
- Smad7 (SMAD family member 7): Smad7<tm1.1Shou>/Smad7<tm1.1Shou> PMID:18952608
- Serpine1 (serine (or cysteine) peptidase inhibitor, clade E, member 1): Serpine1<tm1Mlg>/Serpine1<tm1Mlg> PMID:11141484
- Ccl2 (C-C motif chemokine ligand 2): Ccl2<tm1Rol>/Ccl2<tm1Rol> PMID:17135576
- Adgrg6 (adhesion G protein-coupled receptor G6): Adgrg6<tm1Apr>/Adgrg6<tm1Apr> PMID:21124978
- Casz1 (castor zinc finger 1): Casz1<Gt(CJ0565)Wtsi>/Casz1<Gt(CJ0565)Wtsi> PMID:25190801
- Notch3 (notch 3): Notch3<tm1Grid>/Notch3<tm1Grid> PMID:15545631
- Prdx6 (peroxiredoxin 6): Prdx6<tm1Pgn>/Prdx6<tm1Pgn> PMID:12732627
- Gata5 (GATA binding protein 5): Gata5<tm1.2Nemr>/Gata5<tm1.2Nemr> PMID:21633169
- Npr2 (natriuretic peptide receptor 2): Npr2<cn>/Npr2<cn> PMID:5713631
- Erbb2 (erb-b2 receptor tyrosine kinase 2): Erbb2<l11Jus8>/Erbb2<l11Jus8> PMID:12955145; Erbb2<tm1Mul>/Erbb2<tm1Mul> PMID:11809799
- l11Jus18: l11Jus18/l11Jus18 PMID:12955145
- Pkp2 (plakophilin 2): Pkp2<tm1Wbm>/Pkp2<tm1Wbm> PMID:15479741
- Cybb (cytochrome b-245, beta polypeptide): Cybb<tm1Din>/Y PMID:18596078
- Kl (klotho): Kl<kl>/Kl<kl> PMID:9363890
- Atp2a2 (ATPase, Ca++ transporting, cardiac muscle, slow twitch 2): Atp2a2<tm1.1Raco>/Atp2a2<+> PMID:24920669

Phenotype: abnormal blood circulation
failure or atypical movement in the flow of blood from the heart to the vasculature and back to the heart
Identifier: MP:0002128
Synonyms: heart/cardiovascular system: blood circulatory defects
Parent terms: is a abnormal cardiovascular system physiology
Child terms with annotated genes: abnormal blood flow velocity (32); abnormal cardiac stroke volume (49); abnormal blood volume (10); abnormal cardiac output (55); poor circulation (19); hemorrhage (663); abnormal pulmonary circulation (69); abnormal lymph circulation (12); abnormal diastolic filling velocity (4); abnormal vascular resistance (18); abnormal coronary circulation (10); hematoma (27); cardiovascular shunt (2)
